# nuclear matrix

Organism: Candida albicans SC5314
Source: Gene Ontology annotations
Aspect: cellular component
Evidence codes: IBA biological aspect of ancestor

A dynamic, proteinaceous framework within the nucleus of eukaryotic cells, composed of proteins and RNA, that provides structural support for chromatin organization, gene regulation, and nuclear processes.

Genes annotated directly (1):
- CAALFM_C704200CA (Ran GTPase-binding protein): is active in, IBA

Identifier: GO:0016363
Synonyms: nucleoskeleton
Parent terms: is a cellular anatomical structure; part of nuclear lumen
